Set: PMC2908611-pone.0011712.s008.xls-Gene names-AKT PI3K AKT1
Species: Homo sapiens
Database: Enrichr library Rummagene kinases
Study: PMC2908611
Set type: gene sets mined from supplementary tables of open-access papers
Resource: https://rummagene.com/

Genes (20):
AKT1, AKT2, AKT3, GRB10, GRB2, HSPB1, ILK, MTCP1, PDK2, PDPK1, PDPK2P, PIK3CA, PIK3CG, PIK3R1, PIK3R2, PIK3R3, PRKCA, PRKCB, PRKCZ, TCL1A
